# CHEMBL199925

Organism: Homo sapiens
Source: DSigDB
Evidence: PubChem bioassay activity

Targets (16):
- ARNT (aryl hydrocarbon receptor nuclear translocator): AC50_uM 10.12 uM
- BAZ2B (bromodomain adjacent to zinc finger domain 2B): Potency 44.6684 uM
- BRCA1 (BRCA1 DNA repair associated): Potency 11.2202 uM
- CASP3 (caspase 3)
- DCLRE1C (DNA cross-link repair 1C): IC50_Artemis_Mean 16.7 uM
- ESR1 (estrogen receptor 1)
- ESR2 (estrogen receptor 2)
- L3MBTL1 (L3MBTL histone methyl-lysine binding protein 1): Potency 7.5193 uM; Potency 28.1838 uM
- MAPT (microtubule associated protein tau): Potency 25.1189 uM
- RBBP8 (RB binding protein 8, endonuclease)
- SENP6 (SUMO specific peptidase 6)
- SENP7 (SUMO specific peptidase 7)
- SIX1 (SIX homeobox 1)
- SMN2 (survival of motor neuron 2, centromeric): Potency 15.8489 uM
- TACC3 (transforming acidic coiled-coil containing protein 3): AC50_uM 10.12 uM
- TDP1 (tyrosyl-DNA phosphodiesterase 1): Potency 11.5821 uM
